Epigenetic regulation of gene expression by MLL3 and MLL4 complexes
Rattus norvegicus, Reactome, Enrichment Map gene sets

Identifier: R-RNO-9818564.1
Note: members projected from human orthologs

Genes (57):
Ncoa1, Tbl1xr1, ENSRNOG00000062927, Med4, Med16, Ep300, Med30, Med14, Rxra, Cdk5, Ncor2, Med6, Sirt1, Pparg, Crebbp, Hist1h2bc, Hdac3, Abl1, Ajuba, Tbl1x, Med27, H2ab2, Med31, Pagr1, Hist1h2bq,
Med24, Rb1, Hist1h2bo, H2ac18, H2az2, Paxip1, Ncoa4, Med13, ENSRNOG00000066901, H2aj, Ppargc1b, H3c15, Gps2, Med12, Med1, H2bc12, H2ax, Ppargc1a, H2bc27, H3f3b, Ccnc, H2ac4, Med10, H4c1, H2ac10,
Med23, H2bc1, Ncoa3, Med17, Med20, Ncoa2, Cdk8
